# sugar transmembrane transporter activity

Organism: Macaca mulatta
Source: Gene Ontology annotations
Aspect: molecular function
Evidence codes: IBA biological aspect of ancestor; IEA electronic annotation

Enables the transfer of a sugar from one side of a membrane to the other. A sugar is any member of a class of sweet, water-soluble, crystallizable carbohydrates, which are the monosaccharides and smaller oligosaccharides.

Genes annotated directly (1):
- SLC50A1 (solute carrier family 50 member 1): enables, IEA; IBA

Further genes annotated to more specific terms (23):
SLC2A3, SLC2A11, SLC23A2, SLC2A10, SLC23A1, SLC5A3, SLC5A2, SLC5A9, SLC2A9, SLC2A5, SLC2A12, SLC5A10, MIF, SLC2A1, SLC2A4, FDFT1, SLC45A1, SLC5A1, SLC2A7, SLC45A2, SLC2A8, LOC715795, SLC2A2

Identifier: GO:0051119
Parent terms: is a carbohydrate transmembrane transporter activity
Child terms with annotated genes: monosaccharide transmembrane transporter activity (23)
